Structure: cell body rind of adult medulla
Species: Drosophila melanogaster
Database: Alliance of Genome Resources curated wild-type expression
Description: Region of the adult brain cell body rind that overlies the medulla.
Identifier: FBbt:00100205
Synonyms: cortex of medulla; medulla cortex; rME
Parent terms: is a cell body rind region; part of cell body rind of adult optic lobe

Genes expressed here (18):
- Dll (Distal-less): (adult stage, in situ reporter) PMID:21208993
- Vdup1 (Vitamin D[[3]] up-regulated protein 1): (third instar larval stage, immunohistochemistry) PMID:18262515
- DIP-gamma (Dpr-interacting protein gamma): (adult stage, in situ reporter) PMID:26687361
- Optix (optix): (adult stage, in situ reporter) PMID:25074684
- Eaat1 (Excitatory amino acid transporter 1): (adult stage, in situ reporter) PMID:20127822; (adult stage, northern) PMID:9989583
- e (ebony): (adult stage, immunohistochemistry) PMID:12205712
- bi (bifid): (adult stage, RNA in situ) PMID:8325232
- Vsx1 (Visual system homeobox 1): (third instar larval stage, immunohistochemistry) PMID:18723351; (adult stage, immunohistochemistry) PMID:18723351; 1 more
- elav (embryonic lethal abnormal vision): (pharate adult stage P9, immunohistochemistry) PMID:1716300
- bsh (brain-specific homeobox): (adult stage, immunohistochemistry) PMID:21303851
- ct (cut): (adult stage, immunohistochemistry) PMID:8330519
- ey (eyeless): (adult stage, in situ reporter) PMID:21208993
- ap (apterous): (adult stage, in situ reporter) PMID:21208993
- nAChRbeta1 (nicotinic Acetylcholine Receptor beta1): (adult stage, transcript expression) PMID:2832736
- Vsx2 (Visual system homeobox 2): (adult stage, immunohistochemistry) PMID:18723351; (third instar larval stage, immunohistochemistry) PMID:18723351; 1 more
- dpr11 (defective proboscis extension response 11): (adult stage, in situ reporter) PMID:26687361
- ChAT (Choline acetyltransferase): (adult stage, immunohistochemistry) PMID:21303851
- Delta (delta): (adult stage, in situ reporter) PMID:21208993
